GO term: manganese ion transport
Species: Arabidopsis thaliana
Database: Gene Ontology annotations
Description: The directed movement of manganese (Mn) ions into, out of or within a cell, or between cells, by means of some agent such as a transporter or pore.
Identifier: GO:0006828
Parent terms: is a transition metal ion transport
Child terms with annotated genes: manganese ion transmembrane transport (26)
Aspect: biological process
Evidence codes: IBA biological aspect of ancestor; IGI genetic interaction; IMP mutant phenotype; ISS sequence or structural similarity; TAS traceable author statement

Genes annotated directly (10):
- NRAMP2 (NRAMP metal ion transporter 2): acts upstream of or within, IMP PMID:29180598 | involved in, IBA
- MTM1: involved in, ISS PMID:12890866
- NRAMP6 (NRAMP metal ion transporter 6): involved in, IBA
- EIN2 (NRAMP metal ion transporter family protein): involved in, IBA
- NRAMP3 (natural resistance-associated macrophage protein 3): acts upstream of or within, TAS PMID:11500563; IMP PMID:20181755 | involved in, IBA
- AT5G36290 (Uncharacterized protein family (UPF0016)): involved in, IGI with SGD:S000003135 PMID:35993897
- NRAMP1 (natural resistance-associated macrophage protein 1): acts upstream of or within, TAS PMID:11500563 | involved in, IBA
- IRT1 (iron-regulated transporter 1): acts upstream of or within, TAS PMID:11500563
- NRAMP5 (NRAMP metal ion transporter family protein): involved in, IBA
- NRAMP4 (natural resistance associated macrophage protein 4): acts upstream of or within, TAS PMID:11500563; IMP PMID:20181755 | involved in, IBA

Further genes annotated to more specific terms (17):
- MEB1 (vacuolar iron transporter (VIT) family protein)
- AT1G25520 (Uncharacterized protein family (UPF0016))
- AT3G58060 (Cation efflux family protein)
- VIT1 (vacuolar iron transporter 1)
- AT3G43630 (Vacuolar iron transporter (VIT) family protein)
- ECA3 (endoplasmic reticulum-type calcium-transporting ATPase 3)
- AT1G21140 (Vacuolar iron transporter (VIT) family protein)
- AT3G25190 (Vacuolar iron transporter (VIT) family protein)
- AT1G64150 (Uncharacterized protein family (UPF0016))
- AT4G27870 (Vacuolar iron transporter (VIT) family protein)
- CAX9 (cation exchanger 9)
- AT1G76800 (Vacuolar iron transporter (VIT) family protein)
- AT3G43660 (Vacuolar iron transporter (VIT) family protein)
- MEB2 (Vacuolar iron transporter (VIT) family protein)
- MTP11 (Cation efflux family protein)
- AT1G68650 (Uncharacterized protein family (UPF0016))
- AT4G13590 (Uncharacterized protein family (UPF0016))
